PMC7433558 F4
Homo sapiens, Enrichr library PFOCR Pathways 2023

Study: PMC7433558
Set type: genes read from a pathway figure of a published paper
Resource: https://pfocr.wikipathways.org/

Genes (11):
BAD, BCL2, BRAF, C2, CDC42, CRK, GRB2, ILK, PTEN, SRC, VASP
